# ZNF511 human tf ARCHS4 coexpression

Organism: Homo sapiens
Source: Enrichr library ARCHS4 TFs Coexp
Set type: genes whose expression correlates most with the named gene across public RNA-seq samples
Resource: http://amp.pharm.mssm.edu/archs4

Genes (299):
THOC3, NSF, RPUSD2, MRPL23, ZNF593, NDUFB11, HIGD2A, LSM2, PSMD13, RAB5IF, TSPO, YIF1B, NSMCE4A, YIF1A, PRELID1, NXF1, CHCHD2, PXMP2, CTD-2272G21.2, STRA13, BCAP31, BCKDK, TMEM147, ATAD3A, ADRM1,
DUT, OR7E37P, CCS, GET3, NUDC, TUFM, RNF126, PSMD8, MRPS34, RPL18A, NXT1, SLC60A1, DDT, RPL38P1, CDCA4, LAGE3, ATP8A2P2, NME4, NT5C, DUS3L, OR7E55P, KEAP1, MRPL2, IFRD2, MRPL17,
EMC6, RGS20, MRPL38, RPL10A, MRPL12, RALY, CYC1, NME2, MPDU1, GPRASP2, COPE, SCAND1, PPP4C, URM1, NDUFB10, MLST8, CLIC1, UBE2G2, NUBP2, DCTPP1, WDR18, NCBP2AS2, AP2S1, RPL29P7, LDAF1,
LSM4, MRPL36, CFL1, COX8A, CLPP, BTF3P13, ALG3, MPG, DDX54, RFC2, THOC6, RBBP4P5, SEC13, RRP1, RPL23AP73, RPL27, AC004057.1, GRWD1, EMD, DRAP1, RPL31P59, PSMB10, RPL8, PSMC5, C19orf53,
NDUFS6, RPUSD3, AC012314.4, PTGES2, ARMC6, RPS19BP1, RP11-396M11.1, MIF, SNRPB, PFN1, RP3-522P13.2, AC012314.1, OR7E38P, MRPL11, PPP1CA, ZNF284, SLC33A2, TOMM40, HDHD5, RP11-411B10.4, THEM6, SUPT4H1, RPL18, GALK1, DYNC2I2,
PRMT1, MRPL41, AC012314.3, ATP23, TMEM109, MDH2, SLC25A6, RANGRF, TSSC4, NPAS1, CD320, RP11-724O16.1, SMARCB1, ELOF1, BTF3, STX10, RPL15, PSMA7, CCDC124, NDUFA11, RPS2, CCDC77, IL20RA, IFT80, RNH1,
AC012314.2, FSCN3, RPL29, PRSS30P, MRPS24, DUSP23, MTFP1, NTMT1, IMP3, SF3B5, SLC25A11, NDUFA8, FADD, CLTA, HSD17B10, BCL2L12, STUB1, BANF1, NDUFAF8, HMGA1, PUF60, LYPLA2, RNASEH2A, S100A4, PHB1,
RPUSD1, RPL36, POLDIP2, APRT, UROD, MAD2L2, SF3B4, UQCRFS1P1, PPP1R14B, RNPS1, MRPL37, NAXE, CAMKK1, SRP68, GFUS, DRG2, RNASEH2C, POP7, GPS1, RP11-310A13.2, LRPAP1, MED16, MRPS2, RPL31P35, FPGS,
RBM42, RP11-70F11.2, ADISSP, SELENOH, TMEM160, EXOSC4, EIF3G, EIF6, WRNIP1, JTB, ISOC2, SSNA1, DNLZ, NHP2, DOHH, SMIM1, COA4, HSPBP1, ECH1, MRPS26, MRPS12, STOML2, CCT7, NABP2, RDH14,
SLC61A1, MEA1, SIVA1, GTF3A, FARSA, RPS9, SNRNP25, SLC39A3, ZNHIT2, NUDT8, ARF5, MRPL20, IDH2, TIMM13, MAF1, MRPL4, NCLN, FAM174C, POLR2L, CAVIN3, ARMC1, SGF29, COX5A, C1QBP, DGCR6L,
THAP7, ARL6IP4, NDUFS3, UQCR11, ZFPL1, RP11-80H5.5, TBCB, ARL2, MRPL28, GADD45GIP1, AC012314.5, TMED9, GPX4, TMEM115, MYDGF, PSMC3, NDUFS8, RPS15, PHLDA2, POLD2, SLC25A10, SNRPC, RAB22A, FEN1, METTL26,
RRP7A, MVB12A, RANBP1, SNRPA, AC005019.2, EIF4EBP1, EIF5A, JOSD2, NDUFB7, BABAM1, CHLSN, CSNK2B, ATP5MC1, MRPS9, POLD1, LRRC70, RAB34, SUMO3, AC012314.6, PAXX, AURKAIP1, PPIA, POLR2E, DCXR
